Organism: Homo sapiens
Source: HGNC gene groups

Members (2):
- THRA
- THRB

Gene group: Thyroid hormone receptors (THR)
Identifier: HGNC group 2070
Parent terms: subgroup of Nuclear hormone receptors (NR)
